positive regulation of cell-substrate adhesion
Rattus norvegicus, Gene Ontology annotations

Any process that increases the frequency, rate or extent of cell-substrate adhesion. Cell-substrate adhesion is the attachment of a cell to the underlying substrate via adhesion molecules.

Identifier: GO:0010811
Parent terms: is a regulation of cell-substrate adhesion; is a positive regulation of cell adhesion
Regulates: positively regulates cell-substrate adhesion
Child terms with annotated genes: positive regulation of cell-matrix adhesion (71); positive regulation of substrate adhesion-dependent cell spreading (44); positive regulation of substrate-dependent cell migration, cell attachment to substrate (3)
Aspect: biological process
Evidence codes: IBA biological aspect of ancestor; IDA direct assay; IEA electronic annotation; IMP mutant phenotype; ISO sequence orthology; ISS sequence or structural similarity

Genes annotated directly (16):
- Pdgfb (platelet derived growth factor subunit B): involved in, ISO
- Ppm1f (protein phosphatase, Mg2+/Mn2+ dependent, 1F): involved in, ISS; IEA; ISO
- Itga3 (integrin subunit alpha 3): involved in, IMP PMID:2223092
- Hacd1 (3-hydroxyacyl-CoA dehydratase 1): involved in, ISO
- Dbn1 (drebrin 1): involved in, IDA PMID:7478237
- Itga5 (integrin subunit alpha 5): involved in, IMP PMID:18167060
- Agr2 (anterior gradient 2, protein disulphide isomerase family member): involved in, IEA; ISO
- Npy (neuropeptide Y): involved in, IDA PMID:15342191
- Arl2 (ARF like GTPase 2): involved in, ISS
- Itgb1 (integrin subunit beta 1): involved in, IMP PMID:18167060; IMP PMID:19705458
- Alox15 (arachidonate 15-lipoxygenase): involved in, ISS; ISO
- Ptn (pleiotrophin): involved in, IDA PMID:7925491
- Jak2 (Janus kinase 2): involved in, IEA; ISO
- L1cam (L1 cell adhesion molecule): involved in, IDA PMID:8636223
- Itga6 (integrin subunit alpha 6): involved in, IMP PMID:13130099
- Npy2r (neuropeptide Y receptor Y2): involved in, IDA PMID:15342191

Genes annotated directly: acts upstream of or within, ISO | involved in, IEA (4):
- Egfl6 (EGF-like-domain, multiple 6)
- Npnt (nephronectin)
- Smoc1 (SPARC related modular calcium binding 1)
- Smoc2 (SPARC related modular calcium binding 2)

Genes annotated directly: acts upstream of or within, ISO | involved in, IBA (5):
- Ecm2 (extracellular matrix protein 2)
- Rell2 (RELT-like 2)
- Col26a1 (collagen type XXVI alpha 1 chain)
- Vit (vitrin)
- Ccdc80 (coiled-coil domain containing 80)

Genes annotated directly: acts upstream of or within, ISO (17):
- Fbln2 (fibulin 2)
- Egflam (EGF-like, fibronectin type III and laminin G domains)
- Vtn (vitronectin)
- Ndnf (neuron-derived neurotrophic factor)
- Emilin1 (elastin microfibril interfacer 1)
- Thbs1 (thrombospondin 1)
- Hsd17b12 (hydroxysteroid (17-beta) dehydrogenase 12)
- Ccn1 (cellular communication network factor 1)
- Nid1 (nidogen 1)
- Foxf1 (forkhead box F1)
- Spock2 (SPARC/osteonectin, cwcv and kazal like domains proteoglycan 2)
- Vwc2 (von Willebrand factor C domain containing 2)
- Spp1 (secreted phosphoprotein 1)
- Dmp1 (dentin matrix acidic phosphoprotein 1)
- Prkce (protein kinase C, epsilon)
- Edil3 (EGF like and discoidin domains 3)
- Col8a1 (collagen type VIII alpha 1 chain)

Further genes annotated to more specific terms (104):
Abl1, Ankrd28, Apoa1, Arpc2, Braf, C1qbp, Calr, Carmil1, Cass4, Ccl21, Ccl25, Ccl28, Cd36, Cd36l1, Cd3e, Cdc42, Cdh13, Cdk6, Cfl1, Cib1, Col16a1, Cripto, Crk, Crkl, Csf1,
Cspg5, Cttn, Dab2, Dag1, Dicer1, Disc1, Dmd, Dnm2, Dock1, Dock5, Efemp2, Emp2, Enpp2, Epb41l5, Epha1, Fbln1, Fermt1, Fermt2, Flna, Fmn1, Fn1, Fut1, Gfus, Gsk3a, Gsk3b,
Has2, Hpse, Hrg, Hrgl1, Ilk, Iqgap1, Itgb1bp1, Itgb3, Jup, Kdr, LOC134486712, Map4k4, Mdk, Myadm, Myh9, Myoc, Nedd9, Net1, Ninj1, Nrp1, Olfm4, P4hb, Pcsk5, Plekha2, Plpp3,
Poldip2, Prex1, Prkcz, Ptk2b, Ptpn11, Ptprj, Pxn, Rac1, Rac3, Rin2, Rock1, Rras, Rreb1, S100a10, Sdc4, Skap1, Smad3, Stk4, Tek, Tesk1, Thy1, Trem1, Triobp, Tsc1, Unc13d,
Utrn, Vegfa, Vegfc, Wnt4
